extracellular matrix assembly
Homo sapiens, miEAA, miRPathDB GO Biological process mature

microRNAs (4):
hsa-miR-146a-5p, hsa-miR-199a-5p, hsa-miR-29b-1-5p, hsa-miR-590-5p
